# ROR1 (ROR family WNT receptor 1)

Organism: Homo sapiens
Source: KEA3, ARCHS4.coexp library
Content: genes co-expressed with the kinase across public RNA-seq samples

Co-expressed genes (300):
EMX2, PRKCI, SMO, PRDM14, CNMD, NPM1, RAN, PTGIS, USP9X, MIS18A, TIMCC, CHST4, RBPMS, BUB1, VSIG10, MFAP2, NLGN4X, HLA-DPB2, EIF4E, PAWR, RRAS2, HELLS, HTATSF1P1, USP44, LRRC37A,
CCNC, TUNAR, HMGN1P14, GTF2H5, STK33P1, PTPRG, TGIF1, VRTN, ZNF732, MDN1, LGR4, SUMO1, AK4, SEPTIN10, FBN3, GPC6, ADRB1, DGKK, TRIM71, RAI14, CDH11, NLN, LAPTM4B, APELA, IPO5,
WDHD1, SMPDL3B, TMEM167A, FSTL1, ANKRD18CP, TEAD2, GTF2IP13, POLR3G, XRCC5, SKA3, NAV2, RPGRIP1, FAM107A, PHC1P1, ZNF66, CLIC4, LARS1, RASL11B, SLC39A10, GPR176, GJC1, SLC7A8, RPL39L, BCDIN3D, SINHCAF,
PLA2G3, PHGDH, NOG, JARID2, DSG2, FGF2, CACHD1, NUCKS1, ARID3B, ZC3H18, GRID2, EEF1E1, KCTD14, QSER1, SEPHS1, PLEKHA3, CDYL, DNMT3A, WWC2, CGNL1, MFGE8, ERVMER34-1, GLI2, SALL4, FOXD3,
NASP, COL26A1, SERPINH1, DCAF13, KPNB1, HMGB3, LRRK1, BEND3, NUDT15, LRRN1, GPX8, ADAMTS19, FKBP3, NKX1-2, RCOR2, FLVCR1, TCF7L1, G3BP1, LRAT, CACNA1A, NR6A1, CTPS2, LIN28A, ALDH7A1, HES3,
AKIRIN1, SET, IDH1, CYP2S1, SKIL, SC5D, LDHB, HSPE1, KCNG3, GULP1, RAB34, RPL7AP64, LIN28B, TSLIG1, PRPF40A, EXTL2, LOC102724560, HSPA4, BCAT1, ENAH, DHX33, NANOG, SLIRP, SNRPN, CD24,
POU5F1, CLDN6, SLC2A4, SNRPD1, RBPMS2, TENT5B, ARHGAP42, WIPF3, TET1, TCEAL8, MSH6, OR7E12P, MGST1, PXDN, SCUBE1, GABRB3, PSIP1, GJA1, ESRP1, SFRP1, LARGE2, SNRPF, ZNF121, MYH10, SENP2,
PTPN14, VRK3, TARS1, ABHD12B, NT5DC2, CDC6, PCDH18, TMX1, SMARCC1, ZNF281, BMPR1A, KNOP1, CYCSP35, HTR7, IGF2BP3, TMEM97, FGFR1, CCNG1, TXNDC17, ADGRL2, DESI2, USP28, CTBP2, PGRMC2, LARP7,
TERF1, C13orf42, GPC4, CNIH4, CECR2, MTA3, ADAMTS7, TRIML2, ZIC5, SYT6, CRIPTO3, DCUN1D3, MSH2, GINS1, ZIC2, SMARCA1, SLC16A1, EIF2AK4, CSE1L, SALL2, USO1, GLB1L3, EPHX3, PARP1, LSM12,
RAB3B, ZSCAN10, CDC25A, JADE1, ACVR2B, RRP15, CXADR, SERBP1, OSTC, SFRP2, ZIC3, RPS3AP46, NAP1L1, KLHDC7A, TJP1, VCL, FZD7, FAM124A, CALU, GFPT2, PSAT1, HNRNPA1, CHEK1, FRAS1, CRIPTO,
SLC7A3, DPPA4, FERMT2, GPR85, PPM1N, COG7, ADAMTS12, PLA2R1, SOX2, UGP2, RCC2, L1TD1, ALDH1B1, EPHA1, IGF2BP1, PHC1, HHLA1, SEMA6A, H2AZ1, PAICS, ZFP42, PCNX2, UGT3A2, PODXL, SUPT16H,
HESX1, ANOS1, ARMCX2, HSP90AB1, PDGFA, DNA2, NFE2L3, CCNB1IP1, AASS, ADH5, TTPAL, PSMA2, SSB, SSBP1, BUB1B, CDKL1, BAG4, DNMT3B, MTHFD2P1, UBTFL9, CBX2, POU5F1B, VASH2, HSPD1, PRDX3
